PMC3564263-msb201265-s7.xls-Down-regulated genes-Metabolites And Energy
Homo sapiens, Enrichr library Rummagene signatures

Study: PMC3564263
Set type: gene sets mined from supplementary tables of open-access papers
Resource: https://rummagene.com/

Labelled down (26):
ZNF106, NDUFB10, ADCK1, NDUFB4, SCAP, NDUFS1, GPD2, SUCLG2, ATP5F1D, MDH1, FBXO15, NDUFA8, BTRC, IDH3G, NDUFS4, DMGDH, CYP20A1, CYB5R1, NDUFS6, SDHC, SP1, FOXRED2, ACO2, CBR1, NOS1,
COX6A1
